Organism: Drosophila melanogaster
Source: Gene Ontology annotations
Aspect: biological process
Evidence codes: IEA electronic annotation

Genes annotated directly (2):
- lsn (larsen): involved in, IEA
- Vps25 (Vacuolar protein sorting 25): involved in, IEA

Further genes annotated to more specific terms (30):
- AnxB9 (Annexin B9)
- Bulli (bulli)
- car (carnation)
- Ccz1 (Caffeine, calcium, zinc sensitivity 1)
- CG2224 (uncharacterized protein)
- CG5498 (uncharacterized protein)
- Chmp1
- CHMP2B
- Hrs (Hepatocyte growth factor regulated tyrosine kinase substrate)
- Ist1 (Ist1)
- kst (karst)
- l(2)gd1 (lethal (2) giant discs 1)
- Mon1 (Monensin sensitivity 1)
- mop (myopic)
- Mvb12
- Rab5 (Rab5)
- Rab7 (Rab7)
- shrb (shrub)
- Stam (Signal transducing adaptor molecule)
- TSG101 (Tumor susceptibility gene 101)
- Vps2 (Vacuolar protein sorting 2)
- Vps20 (Vacuolar protein sorting 20)
- Vps24 (Vacuolar protein sorting 24)
- Vps28 (Vacuolar protein sorting 28)
- Vps36 (Vacuolar protein sorting 36)
- Vps37B (Vacuolar protein sorting 37B)
- Vps4 (Vacuolar protein sorting 4)
- Vps60 (Vacuolar protein sorting 60)
- Vsp37A (Vacuolar protein sorting 37A)
- Vta1 (Vesicle trafficking 1)

GO term: multivesicular body sorting pathway
A vesicle-mediated transport process in which transmembrane proteins are ubiquitylated to facilitate their entry into luminal vesicles of multivesicular bodies (MVBs); upon subsequent fusion of MVBs with lysosomes or vacuoles, the cargo proteins are degraded.
Identifier: GO:0071985
Parent terms: is a vesicle-mediated transport
Child terms with annotated genes: endosome transport via multivesicular body sorting pathway (32)
